Organism: Homo sapiens
Source: Enrichr library COVID-19 Related Gene Sets 2021
Set type: gene sets from coronavirus studies: infection signatures, host interactors and screen hits
Resource: https://maayanlab.cloud/covid19/

Genes (421):
ABCA7, ACAA1, ACP5, ADAM15, ADCY1, ADGRE3, ADRM1, AGPAT2, AGPAT3, AIF1, AKT1, ALDH3B1, AMDHD2, ANAPC2, ANKRD13D, AP5Z1, APRT, ARFRP1, ARHGAP30, ARHGAP4, ARHGEF10L, ARHGEF16, ARID5A, ARL11, ARPC1B,
ARRDC1, ARRDC2, ARSA, ASPSCR1, ATG4D, ATP13A2, ATP6V1F, AURKAIP1, B3GAT3, BAD, BATF, BATF3, BCAS4, BCKDK, BDH1, BHLHA15, BIN1, BOP1, BRF1, BSG, BTBD6, C1QA, C1QC, CAPG, CAPN10,
CARD9, CBS, CCDC88B, CCM2, CCR1, CD37, CD48, CDA, CDPF1, CEBPB, CFB, CFD, CHMP1A, CHPF2, CIB1, CKAP2L, CKS1B, CKS2, CLDN4, CLDN7, CLN3, CLTA, CLU, CMTM7, CNDP2,
CNN2, CNP, COMMD9, CORO1A, CORO1B, COTL1, CSNK1G2, CTBP1, CTDP1, CTSD, CTSH, CTSZ, CYTH4, DAP3, DAPK3, DBNL, DDX54, DEAF1, DGAT1, DGAT2, DHCR7, DHPS, DHX34, DNPH1, DOCK2,
DOK2, DOK3, DPP3, DPP7, DUS1L, DUS3L, DVL1, E4F1, EEF1D, EFHD2, EGLN2, EHBP1L1, ELMO3, ENGASE, ENO1, ENO3, EXOSC4, FADS3, FAM78A, FASN, FASTKD4, FBP1, FBXL14, FBXW5, FCHO1,
FDPS, FERMT3, FES, FGA, FGD3, FGR, FLAD1, FTL, FZR1, GAA, GALE, GALK1, GALNS, GAMT, GBA1, GCAT, GCHFR, GLI4, GLIPR1, GNA15, GNMT, GNPTG, GPAA1, GPC1, GPR132,
GPR161, GPS1, GPX1, GRAMD4, GRK6, GRN, GSDMD, GSTP1, GTF2F1, GZMA, HCK, HCLS1, HK3, HOOK2, HPCAL1, HS3ST6, ICAM3, IFI30, IGHMBP2, IL17RA, IL6R, ITGB2, ITGB7, KLHL22, LAMTOR2,
LAPTM5, LAT2, LCP1, LDHD, LIMD2, LMNB2, LRCH4, LRP3, LRPAP1, LRRC25, LRRC45, LSM7, LSP1, LST1, LTBR, MAN2B1, MAP2K2, MAPK8IP1, MAPKAPK3, MATK, MBD3, MBOAT7, MBP, METRNL, MFSD12,
MFSD2A, MGLL, MICAL1, MPG, MPST, MRPL12, MRPL23, MRPL57, MRPS2, MRPS34, MST1R, MTX1, MVD, MVP, MYBPC3, MYO1F, MYO1G, NADSYN1, NAGLU, NAPRT, NCAPH2, NCF1, NCF4, NCKAP1L, NCLN,
NDUFS7, NDUFS8, NELFB, NFE2, NFKBIB, NHP2, NINJ1, NOD2, NOXA1, NPDC1, NPLOC4, NUDCD3, NUDT8, OAZ1, OGFOD2, OGFOD3, OGFR, ORAI3, OTULIN, OXER1, P2RY2, P2RY8, PACSIN3, PAGR1, PAQR6,
PARP3, PCYT2, PDLIM4, PFKL, PFN1, PGD, PGLS, PGP, PICK1, PILRA, PIM1, PITPNM1, PKDCC, PKN1, PLCG2, PLCXD1, PLD3, PLD4, PLEKHG3, PNPLA6, POLG, POR, POU2F3, PPP1R12C, PPP1R14B,
PPP4C, PPP6R2, PRCC, PRPF31, PRR5, PSD4, PSEN2, PSTPIP1, PTPN18, PTPN6, PTPN7, PTRH1, PUS1, PWWP2B, PYCR2, RAB20, RAC2, RASAL3, RASSF5, RELT, REXO4, RGS14, RGS19, RHBDD3, RHBDF1,
RINL, RIPK4, RNH1, RPL28, RPL36, RPL7A, RPS21, RPS6KA1, RPS9, RRP9, RTEL1, RXRA, S100P, S1PR4, SAC3D1, SEMA4D, SEPHS2, SH3TC1, SHARPIN, SIGIRR, SIRAL2, SIRT7, SLC12A7, SLC16A13, SLC16A3,
SLC17A9, SLC25A6, SLC2A6, SLC35H1, SLC37A2, SLC38A10, SLC39A3, SLC4A2, SMG5, SMIM1, SNX20, SPI1, SPNS3, SPP1, SPSB2, SRC, SRXN1, SSH3, SSR2, ST6GALNAC4, STARD10, STARD3, STAT5A, STK11, STK25,
STUB1, SURF1, SURF2, SURF4, SUSD3, SYK, SYNGR2, SYTL1, TACC3, TACSTD2, TALDO1, TBC1D10C, TBC1D22A, TBL3, TCF25, TCIRG1, TEX264, TFEB, THAP3, TIMM13, TIPE2, TKT, TM7SF2, TMC6, TMED3,
TMEM134, TMEM154, TMEM191C, TMEM259, TMUB1, TNFRSF14, TNFRSF1B, TNFSF13, TNIP2, TOLLIP, TONSL, TRABD, TRAF3IP3, TRAPPC5, TRMT61A, TRPM2, TSC22D4, TSPO, TSTD1, TTLL12, TUBA4A, TUBB4B, TUFM, TYROBP, UBE2J2,
UBQLN4, UBTD1, UCKL1, UNC119, UNC13D, UNC93B1, VAC14, VASP, WAS, WBP1, WDR13, WDR24, WNT3A, ZBED1, ZBTB17, ZBTB42, ZBTB7B, ZFTRAF1, ZGPAT, ZNF205, ZNF839

Set: Top 500 up genes for SARS-CoV-2 infection Day 7 in ferret right caudal lung from GSE160824
Study: GSE160824
